Set: JHESOAD1
Species: Homo sapiens
Database: Harmonizome dataset DepMap CRISPR Gene Dependency
Description: cell line derived from oesophagus (Cancer Cell Line Encyclopedia)
Link: https://depmap.org/portal/cell_line/ACH-000216
Set type: cell line
Association: gene-cell line associations by sensitivity of cell line to gene knockdown
Measurement: relative cell proliferation

Genes (492):
DEGS1, MMP1, MMP13, MMP3, USP6NL, SPATA2, MMP27, EZR, TMOD3, ASAP2, SLC39A6, HYCC2, TENT4A, CDH3, C15orf62, SPPL3, UPK1A, DGCR2, ANKS1A, TSR3, UFSP2, CHCT1, SERPIND1, FAF1, CSNK1D,
CCDC25, MMP8, NDN, LRP6, CEP44, JDP2, LYPD5, MN1, NCSTN, COMMD4, A4GALT, GPC4, RNF7, DCUN1D5, GHRL, CTNND1, ATP7A, SFXN3, GFY, DCUN1D1, FGF3, CCDC134, HIGD1B, C10orf71, CGN,
TESC, KCNG1, MAN1A2, NECTIN2, ERMAP, SEPTIN5, PIGA, ANGPTL5, CCDC47, SPANXB1, SLC44A4, CBLB, VPS33B, TNFRSF10C, ANGPTL2, MRGPRX3, CYP21A2, EGR1, MMP10, TSPO, SEMA6C, KLHL35, SLC9A2, DNAJC21, ROR1,
CD46, TMEM147, OR4A5, UBE2F, CTNNA1, PER1, CEP126, ZNF382, PSENEN, WDR20, TXNIP, CISD3, XYLB, C2orf66, RAD23B, ITGA3, OR1E1, MARF1, ANO8, CHUK, RPS6KL1, PAN3, NPAP1, RIC8A, PGC,
ARIH2, CFAP300, ANKRD17, ARSG, ZNF575, TAX1BP3, RAX2, HEBP1, HHIPL1, LRFN3, TIAL1, MESD, SPTLC2, PPP1R35, POTEM, C14orf180, PTPRF, LTBP1, CLDN17, CHST13, MIIP, STAC2, ODR4, GOLT1A, RTN4R,
FNDC3B, KASH5, C1GALT1, GP1BB, MARCHF2, PRR19, DUSP10, UNC45A, F11R, IRF6, FXYD1, HOXB1, BLTP1, CXCL17, MRGPRX4, CCDC9B, UPP1, AFDN, VPS26A, RHOXF2, CNOT4, NAV2, OR2T4, CCDC77, KLF2,
TNPO2, CFC1, SPICE1, EDC3, LAPTM5, GTF3C6, ZNF222, EIPR1, CNGB1, CFAP91, PSG11, AAGAB, SOCS5, PNPO, COMT, REXO4, FGF19, HNRNPUL1, RGS6, TOM1, NIPA2, CLCNKB, LIN37, CRISPLD1, GOLGA8M,
GPRC5D, RIPK4, GDF7, TEDDM1, CD200, ITGB1, DNPH1, STT3B, SCRN1, DOLPP1, SOCS3, GPBP1L1, PIGK, COMMD3, TPCN2, PLCB3, VPS35L, C5orf46, ZNF705G, UCP3, NGB, SLC12A7, SPINK2, CCDC42, KRTAP4-5,
SAR1A, CDK5RAP3, TM2D3, MPIG6B, TMEFF2, FERMT1, SKIC2, MKRN3, HMGN4, RNH1, FIBP, ZNF20, RBM18, GPANK1, POTEF, MGAT1, OR1J2, BIRC2, DGCR6L, PPFIA1, ZIC1, FAM177B, ZNF219, CYP4B1, DNAJC2,
LTAP1, COL20A1, RAB9A, TRERF1, A3GALT2, SCUBE3, CCL8, EEF1E1, ARHGAP29, PSG2, DAB2IP, ADAT2, ZNF587B, PRDM8, ELK1, UBE4B, OR11L1, GPS2, OR2T12, ZNF517, CR1L, OR13C5, ADCY7, APOM, CSDC2,
CYB5R4, KCNJ5, DVL1, YTHDC2, SCUBE2, GANAB, PAK4, HSD17B6, PNPLA1, HARBI1, GPR176, ADAM15, KPNA1, AGO4, NMBR, MGAT2, DDAH2, TRMT2A, FNDC4, IGFBP2, TSLIG3C, LIN54, LGALS13, DISP2, KLC1,
HMGB2, WRAP73, TAC1, C14orf119, ISM1, TRAT1, CA1, ELK4, PCSK1N, GLMN, IGHMBP2, HNRNPF, LCK, TANGO2, ZNF638, MRGPRD, CYB5D1, LTA, NAGS, ACER1, PCM1, ACKR3, GNL1, COMMD2, UGT2A3,
PDHX, QRICH2, C22orf42, CROCC, EXOC4, SLC44A5, FBXO27, C12orf75, LRRC26, TBC1D13, IVD, P2RY2, SLC25A18, NKX1-2, ELN, EME2, USP46, ZNF283, KRT72, LENEP, BTBD2, PCDH9, SLC39A9, CELF1, AP3D1,
CIMIP4, ZNF563, PIAS1, UBOX5, SDHA, TMEM165, ZNF74, RAD51B, MB, CELF3, HYLS1, USB1, PDE3B, VMA21, CUTA, CD300LD, SLC7A1, ITPKA, TM2D2, ARHGEF4, CALR, TCP11L1, EIF3K, TP53BP2, MUC22,
SLC10A5, VIPAS39, ABI1, ACSM1, PRKCI, RHOXF2B, ZNF423, AGBL2, TEAD1, EMP2, SCAF8, KLHL21, PSG6, CCDC93, COL28A1, STRADB, GANC, PDIA3, VPS4B, CYREN, GLTPD2, FAM222A, ZDHHC8, AGER, RNASE8,
CNOT7, KSR2, CERS2, MAEA, IRF2BP1, ATP13A2, KLF6, DAPK3, VPS29, EGFR, KRT13, MICAL2, OR5B12, CBLC, HCN2, B3GNT2, OR8S1, SLC16A5, ADISSP, DOLK, SULT2A1, OR13G1, SLMAP, ADA, MRGPRX2,
TBC1D2, OR4C6, UBL7, PCDHA7, SOX7, DIAPH2, ATF6B, FAT2, PLVAP, PIGL, CDC42BPA, PPIL6, OR2T5, SLK, PCYOX1, BCAT2, RNF166, PTGIR, ZC3H4, CLXN, MED25, LPP, MCF2L, TSLIG2, C3orf18,
IRGQ, DIO3, RBMS2, FRMD6, ZNF764, TMEM219, TRIM11, FLII, HTT, ABCA10, CSPG4, TPRA1, FAAH, PCDH12, GNG11, CEACAM5, MAG, HRC, NEK9, PAIP1, GADD45GIP1, ANXA5, DSG4, METTL2B, OR4C11,
WBP1L, MIXL1, DDX1, PLD6, PARD6B, RHOV, SORD, CCDC40, ITGB4, CRAT, MTMR1, CMTM4, GRIK2, SEC22C, CST4, WASF2, ISLR2, AMH, KRTAP4-8, ATP6V1G2, FCGR3A, GNB1, ZNF428, COL17A1, CCSER2,
ZNF680, HPR, RDH14, ZNF2, TRMT61A, DYRK2, MEX3D, ZC3H15, PFKM, EBF4, MYH1, PAK2, LHCGR, USP32, RGS16, DRAP1, HTN3
